# establishment of spindle orientation (GO:0051294)

Organism: Caenorhabditis elegans
Source: WormEnrichr library Coexpression Predicted GO Biological Process 2018
Set type: genes predicted for the term from their co-expression with genes already linked to it

Genes (106):
- ama-1 (DNA-directed RNA polymerase II subunit RPB1)
- ani-1 (Anillin-like protein 1)
- apc-17 (Anaphase-promoting complex subunit 1)
- apr-1 (Adenomatous polyposis coli protein;Adenomatous polyposis coli protein-related protein 1)
- arid-1 (AT-rich interactive domain-containing protein arid-1)
- athp-2 (Bromodomain adjacent to zinc finger domain protein 1A)
- atm-1 (Serine/threonine-protein kinase ATM)
- cam-1 (Tyrosine-protein kinase receptor cam-1)
- capg-1 (Condensin complex subunit capg-1)
- cbp-1 (Protein cbp-1)
- ccar-1 (DBC1/CARP1 catalytically inactive NUDIX hydrolase domain-containing protein;SAP domain-containing ribonucleoprotein)
- ccr-4 (poly(A)-specific ribonuclease)
- cdl-1 (Histone RNA hairpin-binding protein)
- ced-9 (Apoptosis regulator ced-9)
- crml-1 (CARMIL pleckstrin homology domain-containing protein)
- cyk-4 (Rac GTPase-activating protein 1)
- dcap-2 (m7GpppN-mRNA hydrolase dcap-2)
- dpy-28 (Condensin complex subunit 1)
- efl-1 (E2F/DP family winged-helix DNA-binding domain-containing protein)
- emb-5 (Suppressor of Ty 6 homolog)
- ergo-1 (Piwi domain-containing protein;Piwi-like protein ergo-1)
- fcd-2 (FANCD2)
- glp-1 (glp-1/Notch intracellular domain)
- gon-4 (GON-4-like protein)
- hat-1 (Histone acetyltransferase type B catalytic subunit)
- hcp-1 (HoloCentric chromosome binding Protein)
- hcp-6 (Condensin-2 complex subunit hcp-6)
- him-1 (Structural maintenance of chromosomes protein 1)
- hmp-2 (Armadillo/beta-catenin-like repeat protein;Beta-catenin-like protein hmp-2)
- hsr-9 (Protein hsr-9)
- icp-1 (Inner centromere protein ARK-binding domain-containing protein)
- ifet-1 (Translational repressor ifet-1)
- isw-1 (Chromatin-remodeling complex ATPase chain isw-1)
- jmjd-2 (Lysine-specific demethylase 4)
- kin-4 (non-specific serine/threonine protein kinase)
- kle-2 (Condensin-2 complex subunit kle-2)
- lag-1 (Suppressor of hairless protein homolog)
- lat-1 (Latrophilin-like protein 1)
- let-418 (Protein let-418)
- let-526 (ARID domain-containing protein)
- let-711 (CCR4-NOT transcription complex subunit let-711)
- lex-1 (Tat-binding homolog 7)
- lin-13 (Zinc finger protein lin-13)
- lin-35 (Retinoblastoma-like protein homolog lin-35)
- lin-36 (Protein lin-36)
- mcd-1 (Modifier of cell death)
- mcm-10 (Protein MCM10 homolog)
- mcm-4 (DNA replication licensing factor mcm-4)
- mcm-7 (DNA replication licensing factor MCM7)
- mel-28 (Protein mel-28)
- mep-1 (MOG interacting and ectopic P-granules protein 1)
- mes-4 (Histone-lysine N-methyltransferase mes-4)
- mtm-3 (Phosphatidylinositol-3,5-bisphosphate 3-phosphatase MTMR3)
- nasp-2 (Tetratricopeptide SHNi-TPR domain-containing protein)
- npp-10 (Nuclear pore complex protein Nup98)
- npp-14 (Nuclear pore complex protein 14)
- npp-21 (TPR_MLP1_2 domain-containing protein)
- npp-3 (Nuclear Pore complex Protein)
- npp-6 (NUP160 middle TPR domain-containing protein)
- npp-7 (RanBP2-type domain-containing protein)
- npp-8 (Nucleoporin Nup133/Nup155-like C-terminal domain-containing protein;Nucleoporin Nup133/Nup155-like N-terminal domain-containing protein;Nucleoporin_N domain-containing protein)
- orc-1 (Origin recognition complex subunit 1)
- par-3 (PDZ domain-containing protein;Partitioning defective protein 3)
- pbrm-1 (Bromo domain-containing protein;HMG box domain-containing protein)
- phf-10 (PHD finger protein 10;PHD-type domain-containing protein)
- pig-1 (Maternal embryonic leucine zipper kinase)
- plk-1 (Serine/threonine-protein kinase plk-1)
- pola-1 (DNA polymerase)
- pole-1 (DNA polymerase epsilon catalytic subunit)
- pqe-1 (Putative RNA exonuclease pqe-1)
- prp-8 (Pre-mRNA-splicing factor 8 homolog)
- rcor-1 (REST corepressor rcor-1)
- rgr-1 (Mediator of RNA polymerase II transcription subunit 14)
- rict-1 (RICTOR_N domain-containing protein;Rapamycin-insensitive companion of mTOR domain-containing protein)
- rnr-1 (Ribonucleoside-diphosphate reductase large subunit)
- scc-1 (Sister chromatid cohesion protein 1)
- scc-2 (Nipped-B-like protein scc-2)
- scc-3 (Cohesin subunit scc-3)
- sdc-1 (C2H2-type domain-containing protein;Zinc finger protein sdc-1)
- set-16 (PHD-type domain-containing protein)
- sftb-1 (Splicing factor 3B subunit 1 domain-containing protein)
- sin-3 (Paired amphipathic helix protein sin-3)
- smc-4 (Structural maintenance of chromosomes protein 4)
- snrp-200 (U5 small nuclear ribonucleoprotein 200 kDa helicase)
- spr-5 (Lysine-specific histone demethylase 1)
- spt-5 (Transcription elongation factor SPT5)
- srgp-1 (Rho-GAP domain-containing protein)
- ssl-1 (Helicase ssl-1)
- sup-17 (Disintegrin and metalloproteinase domain-containing protein 10 homolog)
- sur-2 (Mediator of RNA polymerase II transcription subunit 23)
- swsn-2.2 (SWI/SNF chromatin-remodeling accessory subunit 2)
- taf-2 (Transcription initiation factor TFIID subunit 2)
- tam-1 (RING-type domain-containing protein)
- tim-1 (Protein timeless homolog)
- tlk-1 (Protein kinase domain-containing protein;Serine/threonine-protein kinase tousled-like 1)
- top-2 (DNA topoisomerase 2 top-2)
- trr-1 (Transcription-associated protein 1)
- ubr-5 (E3 ubiquitin-protein ligase UBR5)
- ulp-2 (Ubiquitin-like protease 2;Ubiquitin-like protease family profile domain-containing protein)
- unc-40 (Netrin receptor unc-40)
- unc-71 (Disintegrin and metalloproteinase domain-containing protein unc-71)
- vab-1 (Ephrin receptor 1)
- wnk-1 (Serine/threonine-protein kinase WNK)
- xpo-1 (Exportin-1 C-terminal domain-containing protein;Importin N-terminal domain-containing protein)
- zen-4 (Kinesin-like protein)
- zyg-9 (Zygote defective protein 9)
